Phenotype: abnormal inner ear morphology
Species: Xenopus tropicalis
Database: Xenbase phenotype annotations
Description: Any unspecified morphological anomaly of the inner ear, such as, for example, abnormal shape or colour.
Identifier: XPO:0102168
Synonyms: abnormal morphology of inner ear

Genes whose perturbation gives this phenotype (1):
- hps6 (HPS6, biogenesis of lysosomal organelles complex 2 subunit 3): TALEN PMID:27595926
